response to lipopolysaccharide
Mus musculus, miEAA, miRPathDB GO Biological process mature

microRNAs (1):
- mmu-miR-3078-5p
